# phosphatidylserine binding

Organism: Candidozyma auris
Source: Gene Ontology annotations
Aspect: molecular function
Evidence codes: IEA electronic annotation

Binding to phosphatidylserine, a class of glycophospholipids in which a phosphatidyl group is esterified to the hydroxyl group of L-serine.

Genes annotated directly (1):
- B9J08_003427: enables, IEA

Identifier: GO:0001786
Parent terms: is a phospholipid binding; is a anion binding; is a modified amino acid binding
